Ghosal hematodiaphyseal dysplasia ORPHA:1802
Homo sapiens, Enrichr library Orphanet Augmented 2021

Set type: genes associated with a disease
Resource: http://www.orphadata.org/

Genes (101):
- ADGRE1 (adhesion G protein-coupled receptor E1)
- ADGRE3 (adhesion G protein-coupled receptor E3)
- AIF1 (allograft inflammatory factor 1)
- ALOX5AP (arachidonate 5-lipoxygenase activating protein)
- AOAH (acyloxyacyl hydrolase)
- APOBR (apolipoprotein B receptor)
- BIN2 (bridging integrator 2)
- C11orf21 (chromosome 11 open reading frame 21)
- C1orf162 (chromosome 1 open reading frame 162)
- C3AR1 (complement C3a receptor 1)
- CCR1 (C-C motif chemokine receptor 1)
- CD244 (CD244 molecule)
- CD300A (CD300a molecule)
- CD300C (CD300c molecule)
- CD300LB (CD300 molecule like family member b)
- CD300LF (CD300 molecule like family member f)
- CD33 (CD33 molecule)
- CD84 (CD84 molecule)
- CEACAM4 (CEA cell adhesion molecule 4)
- CFP (complement factor properdin)
- CLEC12A (C-type lectin domain family 12 member A)
- CLEC7A (C-type lectin domain containing 7A)
- CR1 (complement C3b/C4b receptor 1 (Knops blood group))
- CSF3R (colony stimulating factor 3 receptor)
- CTSS (cathepsin S)
- CYTH4 (cytohesin 4)
- DOK2 (docking protein 2)
- DPEP2 (dipeptidase 2)
- EVI2B (ecotropic viral integration site 2B)
- FCER1G (Fc epsilon receptor Ig)
- FCGR2A (Fc gamma receptor IIa)
- FCGR3A (Fc gamma receptor IIIa)
- FCN1 (ficolin 1)
- FERMT3 (FERM domain containing kindlin 3)
- FGR (FGR proto-oncogene, Src family tyrosine kinase)
- FPR1 (formyl peptide receptor 1)
- FPR2 (formyl peptide receptor 2)
- FYB1 (FYN binding protein 1)
- GAPT (GRB2 binding adaptor protein, transmembrane)
- GMFG (glia maturation factor gamma)
- GPR65 (G protein-coupled receptor 65)
- HCK (HCK proto-oncogene, Src family tyrosine kinase)
- HCST (hematopoietic cell signal transducer)
- HK3 (hexokinase 3)
- IGSF6 (immunoglobulin superfamily member 6)
- ITGAM (integrin subunit alpha M)
- ITGAX (integrin subunit alpha X)
- ITGB2 (integrin subunit beta 2)
- JAML (junction adhesion molecule like)
- LAIR1 (leukocyte associated immunoglobulin like receptor 1)
- LAT2 (linker for activation of T cells family member 2)
- LCP2 (lymphocyte cytosolic protein 2)
- LILRA1 (leukocyte immunoglobulin like receptor A1)
- LILRA2 (leukocyte immunoglobulin like receptor A2)
- LILRA5 (leukocyte immunoglobulin like receptor A5)
- LILRA6 (leukocyte immunoglobulin like receptor A6)
- LILRB1 (leukocyte immunoglobulin like receptor B1)
- LILRB2 (leukocyte immunoglobulin like receptor B2)
- LILRB3 (leukocyte immunoglobulin like receptor B3)
- LRRC25 (leucine rich repeat containing 25)
- LST1 (leukocyte specific transcript 1)
- LY86 (lymphocyte antigen 86)
- LYZ (lysozyme)
- MCEMP1 (mast cell expressed membrane protein 1)
- MNDA (myeloid cell nuclear differentiation antigen)
- MPEG1 (macrophage expressed 1)
- MS4A7 (membrane spanning 4-domains A7)
- MYO1F (myosin IF)
- NCF1 (neutrophil cytosolic factor 1)
- NCF1B (neutrophil cytosolic factor 1B (pseudogene))
- NCF1C (neutrophil cytosolic factor 1C (pseudogene))
- NCF2 (neutrophil cytosolic factor 2)
- NCF4 (neutrophil cytosolic factor 4)
- NFAM1 (NFAT activating protein with ITAM motif 1)
- NLRP3 (NLR family pyrin domain containing 3)
- PARVG (parvin gamma)
- PILRA (paired immunoglobin like type 2 receptor alpha)
- PLEK (pleckstrin)
- PRAM1 (PML-RARA regulated adaptor molecule 1)
- RGS18 (regulator of G protein signaling 18)
- RNASE6 (ribonuclease A family member 6)
- SASH3 (SAM and SH3 domain containing 3)
- SELPLG (selectin P ligand)
- SIGLEC10 (sialic acid binding Ig like lectin 10)
- SIGLEC14 (sialic acid binding Ig like lectin 14)
- SIGLEC5 (sialic acid binding Ig like lectin 5)
- SIGLEC7 (sialic acid binding Ig like lectin 7)
- SIGLEC9 (sialic acid binding Ig like lectin 9)
- SIRPB1 (signal regulatory protein beta 1)
- SIRPB2 (signal regulatory protein beta 2)
- SLC11A1 (solute carrier family 11 member 1)
- SNX20 (sorting nexin 20)
- SPI1 (Spi-1 proto-oncogene)
- TASL (TLR adaptor interacting with endolysosomal SLC15A4)
- TBXAS1 (thromboxane A synthase 1)
- THEMIS2 (thymocyte selection associated family member 2)
- TIPE2 (TNF alpha induced protein 8 like 2)
- TLR8 (toll like receptor 8)
- TREM1 (triggering receptor expressed on myeloid cells 1)
- TYROBP (transmembrane immune signaling adaptor TYROBP)
- VNN2 (vanin 2)
